zellweger syndrome
Homo sapiens, Enrichr library OMIM Disease

Set type: genes associated with a disease
Resource: http://www.omim.org/downloads

Genes (12):
- ABCD3 (ATP binding cassette subfamily D member 3)
- ACAA1 (acetyl-CoA acyltransferase 1)
- PEX1 (peroxisomal biogenesis factor 1)
- PEX10 (peroxisomal biogenesis factor 10)
- PEX13 (peroxisomal biogenesis factor 13)
- PEX14 (peroxisomal biogenesis factor 14)
- PEX16 (peroxisomal biogenesis factor 16)
- PEX19 (peroxisomal biogenesis factor 19)
- PEX2 (peroxisomal biogenesis factor 2)
- PEX26 (peroxisomal biogenesis factor 26)
- PEX3 (peroxisomal biogenesis factor 3)
- PEX5 (peroxisomal biogenesis factor 5)
